Organism: Homo sapiens
Source: miEAA, miRPathDB GO Biological process mature

microRNAs (229):
hsa-let-7a-3p, hsa-let-7a-5p, hsa-let-7b-3p, hsa-let-7b-5p, hsa-let-7c-5p, hsa-let-7e-5p, hsa-let-7f-1-3p, hsa-let-7f-2-3p, hsa-miR-100-5p, hsa-miR-101-3p, hsa-miR-103a-3p, hsa-miR-106a-5p, hsa-miR-106b-3p, hsa-miR-106b-5p, hsa-miR-107, hsa-miR-1180-3p, hsa-miR-1181, hsa-miR-1184, hsa-miR-1185-1-3p, hsa-miR-1185-2-3p, hsa-miR-1197, hsa-miR-1229-3p, hsa-miR-1246, hsa-miR-1255a, hsa-miR-1255b-5p,
hsa-miR-125a-5p, hsa-miR-125b-5p, hsa-miR-126-3p, hsa-miR-128-3p, hsa-miR-1296-5p, hsa-miR-1297, hsa-miR-130a-3p, hsa-miR-130b-3p, hsa-miR-133b, hsa-miR-135a-5p, hsa-miR-138-5p, hsa-miR-139-5p, hsa-miR-140-5p, hsa-miR-141-3p, hsa-miR-144-3p, hsa-miR-144-5p, hsa-miR-145-5p, hsa-miR-146a-5p, hsa-miR-148a-3p, hsa-miR-149-5p, hsa-miR-152-3p, hsa-miR-155-5p, hsa-miR-15a-5p, hsa-miR-15b-5p, hsa-miR-16-5p,
hsa-miR-17-3p, hsa-miR-17-5p, hsa-miR-181a-5p, hsa-miR-181b-5p, hsa-miR-181c-5p, hsa-miR-181d-5p, hsa-miR-183-5p, hsa-miR-184, hsa-miR-185-5p, hsa-miR-186-5p, hsa-miR-18a-5p, hsa-miR-192-5p, hsa-miR-193a-3p, hsa-miR-193b-3p, hsa-miR-195-5p, hsa-miR-196b-5p, hsa-miR-198, hsa-miR-199a-5p, hsa-miR-199b-5p, hsa-miR-19a-3p, hsa-miR-19b-3p, hsa-miR-200a-3p, hsa-miR-200a-5p, hsa-miR-200b-3p, hsa-miR-200c-3p,
hsa-miR-202-3p, hsa-miR-203a-3p, hsa-miR-203a-5p, hsa-miR-205-5p, hsa-miR-206, hsa-miR-20a-5p, hsa-miR-20b-5p, hsa-miR-21-5p, hsa-miR-210-3p, hsa-miR-212-3p, hsa-miR-214-3p, hsa-miR-215-5p, hsa-miR-218-5p, hsa-miR-22-3p, hsa-miR-221-3p, hsa-miR-222-3p, hsa-miR-223-3p, hsa-miR-224-5p, hsa-miR-23a-3p, hsa-miR-23b-3p, hsa-miR-24-3p, hsa-miR-25-3p, hsa-miR-26a-5p, hsa-miR-26b-5p, hsa-miR-27a-3p,
hsa-miR-27b-3p, hsa-miR-296-3p, hsa-miR-29a-3p, hsa-miR-29b-3p, hsa-miR-29c-3p, hsa-miR-300, hsa-miR-301a-3p, hsa-miR-301a-5p, hsa-miR-301b-3p, hsa-miR-302a-5p, hsa-miR-30a-5p, hsa-miR-30b-5p, hsa-miR-30c-5p, hsa-miR-30d-5p, hsa-miR-30e-5p, hsa-miR-31-3p, hsa-miR-31-5p, hsa-miR-3175, hsa-miR-3191-5p, hsa-miR-32-5p, hsa-miR-3201, hsa-miR-320b, hsa-miR-320c, hsa-miR-324-3p, hsa-miR-324-5p,
hsa-miR-329-5p, hsa-miR-331-3p, hsa-miR-33a-5p, hsa-miR-342-3p, hsa-miR-34a-3p, hsa-miR-34a-5p, hsa-miR-34c-5p, hsa-miR-361-5p, hsa-miR-3611, hsa-miR-363-3p, hsa-miR-367-3p, hsa-miR-378a-3p, hsa-miR-381-3p, hsa-miR-3925-3p, hsa-miR-3973, hsa-miR-423-3p, hsa-miR-423-5p, hsa-miR-424-5p, hsa-miR-425-3p, hsa-miR-4261, hsa-miR-4262, hsa-miR-4278, hsa-miR-429, hsa-miR-4295, hsa-miR-4318,
hsa-miR-4325, hsa-miR-4447, hsa-miR-4465, hsa-miR-4472, hsa-miR-451a, hsa-miR-4526, hsa-miR-454-3p, hsa-miR-4666a-3p, hsa-miR-4678, hsa-miR-4693-5p, hsa-miR-4712-5p, hsa-miR-4720-3p, hsa-miR-4791, hsa-miR-484, hsa-miR-493-3p, hsa-miR-494-3p, hsa-miR-495-3p, hsa-miR-497-5p, hsa-miR-503-5p, hsa-miR-505-3p, hsa-miR-505-5p, hsa-miR-515-3p, hsa-miR-518a-3p, hsa-miR-518b, hsa-miR-518c-3p,
hsa-miR-518d-3p, hsa-miR-519a-3p, hsa-miR-519c-3p, hsa-miR-524-5p, hsa-miR-541-5p, hsa-miR-543, hsa-miR-548ac, hsa-miR-548at-5p, hsa-miR-548c-3p, hsa-miR-548e-5p, hsa-miR-561-3p, hsa-miR-5681a, hsa-miR-5681b, hsa-miR-5688, hsa-miR-582-5p, hsa-miR-590-5p, hsa-miR-6076, hsa-miR-615-3p, hsa-miR-624-3p, hsa-miR-625-3p, hsa-miR-625-5p, hsa-miR-646, hsa-miR-6783-5p, hsa-miR-6789-5p, hsa-miR-6797-3p,
hsa-miR-6800-5p, hsa-miR-6805-5p, hsa-miR-6824-5p, hsa-miR-6825-5p, hsa-miR-6826-5p, hsa-miR-6838-5p, hsa-miR-6888-5p, hsa-miR-744-5p, hsa-miR-766-3p, hsa-miR-770-5p, hsa-miR-7844-5p, hsa-miR-877-3p, hsa-miR-877-5p, hsa-miR-889-3p, hsa-miR-891b, hsa-miR-892b, hsa-miR-9-5p, hsa-miR-92a-1-5p, hsa-miR-92a-2-5p, hsa-miR-92a-3p, hsa-miR-92b-3p, hsa-miR-93-5p, hsa-miR-935, hsa-miR-943, hsa-miR-95-5p,
hsa-miR-96-5p, hsa-miR-98-3p, hsa-miR-98-5p, hsa-miR-99a-5p

microRNA set: macromolecule metabolic process
